Organism: Mus musculus
Source: singleCellBase
Tissue: Colon

Markers, PMID 33238123 (1):
- Foxp3 (forkhead box P3)

Markers, PMID 33238123 (1):
Sell

Cell type: T cells, Colon
Subtypes: Regulatory T cells (Treg); Naive T cell
Papers: An IL-27-Driven Transcriptional Network Identifies Regulators of IL-10 Expression across T Helper Cell Subsets
